positive regulation of cyclin-dependent protein kinase activity (GO:1904031)
Caenorhabditis elegans, WormEnrichr library Coexpression Predicted GO Biological Process 2018

Set type: genes predicted for the term from their co-expression with genes already linked to it

Genes (54):
- air-1 (Aurora kinase)
- ari-1.4 (Ariadne domain-containing protein;RBR-type E3 ubiquitin transferase)
- B0336.13 (Transcription initiation factor IIA small chain homolog)
- bath-41 (BTB and MATH domain-containing protein 41)
- blos-4 (Biogenesis of lysosome-related organelles complex 1 subunit 4)
- brc-1 (Breast cancer type 1 susceptibility protein homolog;RING-type E3 ubiquitin transferase BRCA1)
- cdl-1 (Histone RNA hairpin-binding protein)
- ced-2 (Cell death abnormality protein 2;SH3 domain-containing protein)
- ced-9 (Apoptosis regulator ced-9)
- cfim-1 (Cleavage and polyadenylation specificity factor subunit 5)
- cpsf-4 (Cleavage and polyadenylation specificity factor subunit 4)
- crn-1 (Flap endonuclease 1)
- csc-1 (Chromosome segregation and cytokinesis defective protein 1)
- cyb-1 (G2/mitotic-specific cyclin-B1)
- cyk-4 (Rac GTPase-activating protein 1)
- dscc-1 (Sister chromatid cohesion protein DCC1)
- dvc-1 (DNA-dependent metalloprotease dvc-1)
- fsn-1 (F-box/SPRY domain-containing protein 1)
- gfl-1 (YEATS domain-containing protein)
- hel-1 (Spliceosome RNA helicase DDX39B homolog)
- kbp-2 (Mediator of RNA polymerase II transcription subunit 21)
- lag-1 (Suppressor of hairless protein homolog)
- let-49 (Mediator of RNA polymerase II transcription subunit 7)
- lin-37 (uncharacterized protein)
- lin-54 (CRC domain-containing protein;Protein lin-54)
- mei-1 (Meiotic spindle formation protein mei-1)
- mif-3 (MIF-like protein mif-3)
- mrg-1 (Mortality factor related protein 1)
- mvb-12 (Multivesicular body subunit 12A)
- npp-18 (Nucleoporin SEH1)
- nyn-2 (Zc3h12a-like Ribonuclease NYN domain-containing protein)
- pcn-1 (Proliferating cell nuclear antigen)
- pen-2 (Gamma-secretase subunit pen-2)
- pie-1 (Pharynx and intestine in excess protein 1)
- pig-1 (Maternal embryonic leucine zipper kinase)
- pmlr-1 (FHA domain-containing protein)
- pos-1 (RNA-binding protein pos-1)
- pqn-51 (Prion-like-(Q/N-rich)-domain-bearing protein)
- rad-51 (DNA repair protein RAD51 homolog)
- ran-1 (GTP-binding nuclear protein ran-1)
- rfc-3 (Replication factor C subunit 3)
- rsp-4 (putative splicing factor, arginine/serine-rich 4)
- rsp-6 (putative splicing factor, arginine/serine-rich 6)
- sam-4 (BLOC-1-related complex subunit 5)
- ssup-72 (RNA polymerase II subunit A C-terminal domain phosphatase ssup-72)
- taf-10 (Transcription initiation factor TFIID subunit 10)
- tbp-1 (TATA-box-binding protein)
- tdpt-1 (5'-tyrosyl-DNA phosphodiesterase)
- thk-1 (Thymidine kinase)
- tipn-1 (Protein TIPIN homolog)
- tsp-12 (Tetraspanin-12)
- ubc-9 (SUMO-conjugating enzyme UBC9)
- Y57G11C.33 (Ras modification protein ERF4)
- zen-4 (Kinesin-like protein)
